# (R)-carnitine transmembrane transporter activity

Organism: Rattus norvegicus
Source: Gene Ontology annotations
Aspect: molecular function
Evidence codes: IEA electronic annotation; IMP mutant phenotype; ISO sequence orthology; ISS sequence or structural similarity

Enables the transfer of (R)-carnitine from one side of a membrane to the other.

Genes annotated directly (3):
- Slc22a1 (solute carrier family 22 member 1): enables, ISS; IEA; ISO
- Slc22a5 (solute carrier family 22 member 5): enables, IMP (has target start location external side of plasma membrane; has target end location cytoplasmic side of plasma membrane) PMID:28257821; ISS; ISO
- Slc6a14 (solute carrier family 6 member 14): enables, IEA; ISO

Shown not to apply (1):
- Slc22a5 : enables, ISO

Identifier: GO:1901235
Parent terms: is a carnitine transmembrane transporter activity
